# adenoviridae

Organism: Homo sapiens
Source: Harmonizome dataset Phosphosite Textmining Biological Term Annotations
Set type: biological term
Association: protein-biological term associations by occurrence of biological term in abstracts of publications describing phosphosite on protein
Measurement: association by text-mining

Genes (84):
- RDX (radixin)
- GSK3B (glycogen synthase kinase 3 beta)
- PLIN1 (perilipin 1)
- MAP2K1 (mitogen-activated protein kinase kinase 1)
- NF2 (NF2, moesin-ezrin-radixin like (MERLIN) tumor suppressor)
- ACACA (acetyl-CoA carboxylase alpha)
- EIF2B5 (eukaryotic translation initiation factor 2B subunit epsilon)
- PXN (paxillin)
- MAPK8 (mitogen-activated protein kinase 8)
- ACLY (ATP citrate lyase)
- RPS6 (ribosomal protein S6)
- FHIT (fragile histidine triad diadenosine triphosphatase)
- SGK1 (serum/glucocorticoid regulated kinase 1)
- INSR (insulin receptor)
- IRS1 (insulin receptor substrate 1)
- VIL1 (villin 1)
- AKT1 (AKT serine/threonine kinase 1)
- SLC9A1 (solute carrier family 9 member A1)
- MYOD1 (myogenic differentiation 1)
- PRKDC (protein kinase, DNA-activated, catalytic subunit)
- MSN (moesin)
- SRC (SRC proto-oncogene, non-receptor tyrosine kinase)
- RAF1 (Raf-1 proto-oncogene, serine/threonine kinase)
- MAPK9 (mitogen-activated protein kinase 9)
- MCL1 (MCL1 apoptosis regulator, BCL2 family member)
- MAP3K5 (mitogen-activated protein kinase kinase kinase 5)
- CEBPA (CCAAT enhancer binding protein alpha)
- STAR (steroidogenic acute regulatory protein)
- RPS6KB1 (ribosomal protein S6 kinase B1)
- CD44 (CD44 molecule (IN blood group))
- PFKFB1 (6-phosphofructo-2-kinase/fructose-2,6-biphosphatase 1)
- G6PC1 (glucose-6-phosphatase catalytic subunit 1)
- TSC2 (TSC complex subunit 2)
- TNIK (TRAF2 and NCK interacting kinase)
- SRI (sorcin)
- CBL (Cbl proto-oncogene)
- CDK4 (cyclin dependent kinase 4)
- F9 (coagulation factor IX)
- CSPG4 (chondroitin sulfate proteoglycan 4)
- TNNI3 (troponin I3, cardiac type)
- NFKB1 (nuclear factor kappa B subunit 1)
- PRKAA2 (protein kinase AMP-activated catalytic subunit alpha 2)
- TP53 (tumor protein p53)
- PRDX2 (peroxiredoxin 2)
- ID2 (inhibitor of DNA binding 2)
- TCF7L2 (transcription factor 7 like 2)
- RELA (RELA proto-oncogene, NF-kB subunit)
- GYS2 (glycogen synthase 2)
- MAP2K6 (mitogen-activated protein kinase kinase 6)
- EZR (ezrin)
- STAT3 (signal transducer and activator of transcription 3)
- BRCA1 (BRCA1 DNA repair associated)
- PPP1R12A (protein phosphatase 1 regulatory subunit 12A)
- GATA4 (GATA binding protein 4)
- CDKN1A (cyclin dependent kinase inhibitor 1A)
- PTPN11 (protein tyrosine phosphatase non-receptor type 11)
- PTK2B (protein tyrosine kinase 2 beta)
- MAPK3 (mitogen-activated protein kinase 3)
- PTK2 (protein tyrosine kinase 2)
- NEDD4L (NEDD4 like E3 ubiquitin protein ligase)
- CHEK1 (checkpoint kinase 1)
- MTOR (mechanistic target of rapamycin kinase)
- PTEN (phosphatase and tensin homolog)
- NHERF1 (NHERF family PDZ scaffold protein 1)
- JAK2 (Janus kinase 2)
- FOXO1 (forkhead box O1)
- POLR2A (RNA polymerase II subunit A)
- CLK2 (CDC like kinase 2)
- FOXA2 (forkhead box A2)
- H2BC3 (H2B clustered histone 3)
- GSK3A (glycogen synthase kinase 3 alpha)
- NOS3 (nitric oxide synthase 3)
- ADRB2 (adrenoceptor beta 2)
- VASP (vasodilator stimulated phosphoprotein)
- AQP2 (aquaporin 2)
- MAPK14 (mitogen-activated protein kinase 14)
- PRKCA (protein kinase C alpha)
- CREB1 (cAMP responsive element binding protein 1)
- MAP2K2 (mitogen-activated protein kinase kinase 2)
- MAPK1 (mitogen-activated protein kinase 1)
- CLDN4 (claudin 4)
- SYN2 (synapsin II)
- PML (PML nuclear body scaffold)
- PRKAA1 (protein kinase AMP-activated catalytic subunit alpha 1)
